Organism: Homo sapiens
Source: Enrichr library Enrichr Users Contributed Lists 2020
Set type: gene lists contributed by users
Resource: https://maayanlab.cloud/Enrichr

Genes (21):
ADAMTS3, ADCY1, ANKRD63, ASCL1, BAIAP2, BHLHE22, CHST15, IER5, IGSF3, ITPR1, LPL, LYPD6, MMP17, NECAB3, PDZRN3, PPP1R14C, RASGRF1, RBM24, SH3BGRL2, SST, TIAM2

Gene list: dentate gyrus gene expression
